Set: Acute Peritonitis
Species: Homo sapiens
Database: Harmonizome dataset DisGeNET Gene-Disease Associations
Link: https://www.disgenet.org/browser/0/1/0/C0267750
Set type: disease
Association: gene-disease associations curated from genetic association studies
Measurement: genetic association by data aggregation from genome-wide association and other genetic association studies

Genes (8):
IL1B, NLRP3, ICAM1, TLR2, SPHK1, PLVAP, DNAH8, CRP
